Organism: Homo sapiens
Source: KEA3, GTEx.coexp library
Content: genes co-expressed with the kinase across GTEx samples

Co-expressed genes (300):
A3GALT2, ABTB1, ACBD6, ADGRE2, AKAIN1, ALKBH4, ALOX5, ALOX5AP, ALPL, ALS2, AOAH-IT1, AP5B1, APBB1IP, APOBEC3A, APOBR, AQP9, ARHGAP26, ARHGAP27P1-BPTFP1-KPNA2P3, ARHGAP9, ARHGDIB, ARL11, ARMC7, ARRB2, ARSG, BARHL1,
BARHL2, BASP1-AS1, BIN2, BRICD5, C16orf54, C19orf38, C1orf162, C3orf62, C3orf86P, C5AR2, C9orf72, CACNA1A, CAMK4, CAMKK2, CARD8-AS1, CBFA2T3, CBLN1, CBLN3, CCDC175, CCDC88B, CCNJL, CCR2, CD300LF, CD53, CEACAM4,
CEP19, CFP, CHD7, CHN2, CIDEB, CKLF, CKMT1B, CLDN9, CLEC4A, CLEC4E, CLK4, CNEP1R1, CNPY1, CPPED1, CR1, CRLF3, CRTAM, CSF2RA, CSF3R, CWF19L1, CXCR1, CXCR2, CYB5R4, CYRIB, CYTH4,
DCP2, DEF8, DHRS13, DOK3, DPEP2, EN2, EPB41, EVI2B, FAM13A-AS1, FCER1G, FCGR2A, FGD3, FGR, FPR1, FPR2, FRAT1, FRAT2, FUT7, GABRA6, GABRD, GAPT, GCA, GIT2, GLT1D1, GMFG,
GMIP, GP6, GPR141, GPSM3, GRM4, H3-3A, HCG27, HCK, HCLS1, HPCAL1, HRH2, HYCC2, ICAM3, IFITM2, IGSF6, IL16, IL17RA, IL18RAP, ITGAM, KAT8, KBTBD7, KCNAB3, KCND1, KCNE1, KCNH7,
KCNK9, KIAA0825, LAPTM5, LETM2, LHX4, LILRA1, LILRA2, LILRA6, LILRB3, LIN7A, LINC00173, LINC00528, LINC00937, LINC01270, LINC01271, LINC01410, LINC01506, LINC02285, LINC02288, LINC02289, LINC02908, LRFN1, LRRC25, LRRC4, LY6G5C,
LYN, MAK, MAP1LC3B2, MEFV, MGRN1, MIR124-1HG, MIR1250, MKNK1-AS1, MMP24, MPP1, MSL3, MSRB1, MTCL1, MYO1F, NAIP, NCF2, NCF4, NCF4-AS1, NEUROD1, NFAM1, NFE2, NFE4, NHSL2, NLRC4, NLRP12,
NME8, OLAH, OPRL1, OSCAR, P2RY13, PAG1, PAX6, PEAK3, PELATON, PFKFB4, PGS1, PHTF1, PIK3CD-AS1, PIK3CG, PILRA, PIRAT1, PISD, PLBD1, PLXNC1, PPFIA4, PRKCZ-AS1, PRR35, PSTPIP1, PTAFR, PTK2B,
QTGAL, RAB37, RAPGEF6, RASGRP4, RBM15-AS1, REM2, RGS18, RGS19, RIPOR2, RNASE6, RNF149, RNF175, RPS6KA1, RSBN1, S100Z, S1PR4, SCN2A, SELL, SELPLG, SFI1, SHKBP1, SIGLEC14, SIGLEC5, SIGLEC9, SIRPB1,
SIRPB2, SLA, SLC12A9, SLC22A4, SLC25A44, SLC31A2, SLC35F4, SLC36A1, SLC68A1, SLC9A8, SLF1, SMAP2, SORL1, SOWAHD, SPI1, SPRY3, SRRM4, ST20, STK10, STRC, STX3, SYT2, TAS2R40, TBXAS1, TFAP2E,
TIAM1, TIGD3, TIPE2, TLR1, TLR2, TLR5, TLR6, TLR8, TLR9, TLX3, TMEM145, TMEM169, TMEM260, TMEM266, TNFRSF10C, TOP3A, TOR2A, TPK1, TREML2, TREML3P, TRIM11, TRIM67, TUBB1, TYROBP, UBASH3B,
UBR5-DT, UBXN2B, UNCX, USP3, VAV1, VIM-AS1, VSIR, WAS, WRAP73, XKR7, XKR8, XPO6, YPEL3, ZBTB18, ZBTB34, ZDHHC18, ZIC1, ZIC2, ZIC3, ZIC4, ZIC5, ZNF230, ZNF429, ZNF671, ZNF746

Kinase: FLT3 (fms related receptor tyrosine kinase 3)
